UBR3
Homo sapiens, miEAA, NPInter precursor

microRNAs (6):
- hsa-mir-107
- hsa-mir-181c
- hsa-mir-181d
- hsa-mir-32
- hsa-mir-320a
- hsa-mir-6838
